Organism: Homo sapiens
Source: ENCORI (starBase), predicted sites supported by Argonaute CLIP-seq

Targets (1736):
KRAS, AL135905.2, CD93, ERO1A, KLHL20, ADAM12, NNT, NEBL, ATF2, RYK, WDR47, ITGA4, GSK3B, FXYD3, SERINC1, SERTAD2, ZNF12, RABL3, PIK3C3, HP1BP3, SCD, HSPA9, ERBB3, NAP1L5, WIPF2,
PRNP, HSP90AA1, TRIM24, PCNA, CYP20A1, VEGFA, CCDC14, PPM1B, MAP4K4, TNFRSF10B, METAP2, GATM, C19orf12, KIAA2013, CALM1, JAG1, RERE, CTSB, AAK1, CBFA2T2, CDK5R1, EGR1, JPT1, COQ6, MAPRE2,
ZKSCAN1, NTAQ1, FOXJ3, BAX, NAA30, TXLNA, GREB1, CTSL, PPP1R3D, ZNF845, BHLHE40, CDK6, GRSF1, LARP1, EFEMP1, ODR4, CHD1, LCOR, CRADD, CANT1, ATRNL1, TRIM59, EREG, AL096711.2, AC104452.1,
ABI2, ZNF462, RNF34, DGKH, MYD88, CEP170, OTUD6B, ITPRIP, ENG, IARS1, TOP2A, UBXN4, HOXA9, EPC2, ARL6IP6, PNRC1, ONECUT2, ARHGEF12, PRR11, CAPZA1, CHAC1, SRSF6, SENP7, MAP2, KBTBD8,
CTNND1, POLR3H, ZNF451, SMC2, RPS6KC1, KLHDC10, LHFPL2, ZSWIM6, SLC2A13, VGLL3, PRXL2A, PDHB, GREB1L, TMEM9B, RCBTB1, WDR12, CAPZA2, KCNQ4, TMEM268, RNF6, PFKFB4, CCND2, TPD52, NIP7, PATZ1,
BAG3, MEX3B, ITGB1, WASHC4, NIPA1, FLVCR1, ECHDC2, FAF2, YWHAG, CD164, CCNE1, THAP1, PATL1, TTK, MPHOSPH9, ZFHX4, NUCKS1, ACER3, KIF3A, LYPD1, TRAPPC13, RSPRY1, EXOC5, AKR7A2, CALU,
AKT1, FHIP1A, ITFG1, OSBPL11, TADA2B, MAP1B, GRHL3, PURB, A2M, KIF3B, PUS7L, SLC35G1, MTA1, SC5D, EEF2, ZNF138, PNISR, ZNF710, TAF9B, WDR3, LYRM7, USP3, DDX20, TAB2, PAWR,
CREBRF, RPS6KB1, PCK1, TRIR, TENT5C, LGR4, CKS2, ZNF430, ZCCHC2, RAB18, TIMM17A, TFG, FNDC3B, SLC7A1, SF3A1, MMP14, MTF2, PALLD, DPY19L1, ARL5A, ARFGEF1, PRKAG2, AMOTL2, CCDC117, CHAF1A,
TM9SF1, ATAD2B, DHX36, PRKAB2, RFWD3, HSPA13, POM121C, SACS, ZBTB11, ACSL3, TSPYL4, CSTF2, TAF1, METAP1, TFAM, CXADR, STOM, CDK13, IRX2, ALDH5A1, SLC39A1, ALDH1A1, PTPRE, LETMD1, ELF4,
ARID2, PAK1, PSAT1, TCF4, ZBTB20, RNMT, BNIP2, CCDC43, PNPLA6, PHACTR2, CAMSAP2, RAB5IF, NEXMIF, ZYG11B, CREBL2, ABCC2, MGAT4A, RALYL, CRIM1, EHF, RDH14, EPB41L3, RAP1A, ADAMTS5, MDN1,
LONP2, APPL1, CAMK2D, NPTXR, MTPAP, NCEH1, RSRC2, ADIPOR2, FITM2, AGPAT5, MON2, SMARCC1, SLC30A7, MLEC, DICER1, TMEM248, TSPAN7, AC012184.2, SFRP1, P3H4, TAF5, ESRP1, SLC38A2, FAM217B, KPNB1,
FAR1, SNX27, DPH2, PPFIA1, C18orf54, CARM1, B3GNT2, HOMER1, TBL1XR1, IRF1, ZNF704, GTPBP8, GABRG2, MED13L, PSME4, CSRP1, KCNJ2, INHBB, GASK1B, LDLR, RAB3IP, GGCT, LSM12, MAP3K9, AL358472.7,
TMCC1, SHFL, DNMBP, C2CD2, ZNF217, MTUS1, ULK2, MAP3K7, REST, MRTFB, ICMT, COMMD8, NT5DC3, USP46, MTX2, HNRNPU, TMPPE, OTUD4, CLDN3, ZNF100, COPS2, SMAD1, SRSF2, GNB4, DDX3X,
SESN3, SCAF11, TMEM39A, SLC35F5, PRKCD, POLR3G, DTX3L, PACSIN3, CELF2, IFRD1, TMEM168, ATXN3, LRP12, HEATR5A, FBXL18, SOX5, CEP290, AGFG1, MRPS6, FHL2, AC019117.1, DNAAF9, MKRN1, CREBBP, CNOT4,
SREBF2, ZCCHC3, ZNF326, USP53, TRIM71, UBE2K, AP3D1, MSL1, NAF1, TEX261, RTN3, ZDHHC6, LASP1, E2F3, RELCH, ENPP5, ZBTB16, THRAP3, TRIB2, AP1S3, ZNF273, PDE10A, IGF2, CPD, ATM,
PLEKHF2, DCBLD1, ULK1, YTHDF3, PRDX6, COX20, DCTN5, RHOBTB3, ATF1, ERLIN1, MMP15, SLC39A6, TXNDC15, EFR3A, TOP1, ZNF92, AC020907.6, PHF20L1, NUMBL, POU2F1, NAA25, SOX7, MED28, TRIM65, WEE1,
FANCF, ATPAF1, CELF1, FLRT2, CECR2, CHORDC1, SYNCRIP, UACA, LRATD1, GNG11, DAB2, TUBGCP5, FEN1, PRTG, RAB11FIP1, H3-5, SPRYD7, MINPP1, SRSF11, POLK, MEF2C, GRPEL1, KLF10, MAP3K8, GMEB1,
PHF23, CEP350, PLXND1, CH25H, HNRNPUL1, LARP4B, ANKS1A, PDS5A, AFF3, CIPC, FAM120A, LAP3, BTG3, SLC6A15, IPPK, KMT2C, FAM171B, LMAN1, TFRC, NUP153, DZIP3, BARD1, RLF, TMBIM1, UBE2QL1,
INTS2, SPAG9, MED17, MACIR, BAZ2B, TMTC3, RNASEH1, ZFP36L1, TMC7, SHTN1, TMEM64, ABCE1, HUWE1, INPP5B, TET3, MAPK1IP1L, THRA, REEP3, ATE1, LPP, ZNF207, SHH, SKP2, DOCK5, ZNF664,
DMTF1, EIF2AK3, SEC16A, NUAK2, CCNY, RHOQ, SET, CDK2AP1, UBE2J1, GLDN, MIMS1, GALNT3, INPP5F, C1S, TNRC6C, YIPF4, IL13RA1, PHF21A, ZNF124, FHIP2A, DCTN4, GDA, ARPP19, CHP1, CDK8,
IL6ST, SNX16, PUDP, BHMT2, PRDX1, INSIG1, OSBPL2, ZIC5, ATG12, ARF1, HIPK2, RBM47, BCLAF1, TMED5, SLC25A37, ASB3, USF3, RETREG3, PPP4R3A, ARK2N, SSR3, SUGP2, USP10, SLC36A4, AGPAT3,
IDS, NRIP1, IREB2, TFAP2A, PKP4, LMBRD2, SRSF3, PLIN2, GDI2, SELENOT, ZBTB45, GNPTAB, SUPT7L, UHRF2, NUP58, SEMA6D, KLHL13, HAUS8, DOCK4, PTPMT1, SREK1IP1, KIAA0232, ADAM9, ASCC3, STX17,
TMEM86A, TARDBP, DOCK9, CNEP1R1, PLEKHB2, OLA1, LPGAT1, KLHL8, EP300, AC244197.3, NECAB1, N4BP1, OAF, YTHDC2, EPB41L2, TLR4, NXPE3, VANGL2, SLC35E2B, NSMCE3, ENPP4, DUSP12, UBE2W, LIMS1, RAI14,
TJP2, FBXO11, OAS2, PALS1, PTK2, PIAS1, CCNJL, SNX9, CANX, CSDE1, RIGI, PKNOX1, ITGAV, STAT3, LTBP1, CCDC186, ARL5B, ZNF708, VMA21, PPTC7, ITGA6, GGA3, ATL3, ACAP2, HOOK3,
PTER, SULF1, UBE2G2, IPO9, RND3, RGS4, ERAP1, SAR1B, ANKRD49, IL24, SEPTIN11, XPR1, MRPL44, REG1B, TNFRSF12A, RBM12B, MAB21L1, DEGS1, SEMA7A, FNIP1, MIER1, MLLT10, GALNT10, MOB1B, BMPR2,
PGRMC2, CMPK1, TPM4, AKAP5, RAB11A, UQCRFS1, AL049629.2, MMD, PRDX3, MRPL35, DSC2, ZDHHC7, MYORG, KLHL24, ZNF721, ARID3A, ZNF714, KCNAB1, MTTP, AHCTF1, KLF9, LIFR, CPEB4, SAPCD2, E2F7,
MLF2, RBM26, BABAM2, PTPN3, NUS1, ACTR2, SNX3, ADAT1, EIF4E, TNRC6A, STRBP, PPP1CB, NUP210, DNAJB4, IGFBP3, ANKIB1, TRAK2, FOXK2, VOPP1, MEGF9, NSD3, TMEM65, ITGB8, AHR, DDX17,
ELOVL4, CYP2S1, SLC45A4, PARP14, PRKCB, PKD2, NFAT5, CPSF7, SYNJ2BP, PELI2, CDCA7L, ZCCHC24, DARS2, PON2, TMEM33, FAM222B, AC118553.2, ZNF33A, HNRNPC, ZDHHC2, BNIP3L, B3GNT5, MRPL57, BBX, JAK1,
DDX3Y, AC108488.2, CDV3, NICN1, CDS1, OTUD3, TBC1D13, ATAD2, HS6ST2, CCDC28A, GOLM1, PRPF39, DDX19B, STK4, SLC44A2, MYH10, PTPN4, PURA, SELENOI, ABCA1, ICE1, CPSF6, PGAP6, CPED1, NECAP1,
PRKAA1, TMEM178B, NUAK1, GSR, HSPA4L, PDIA6, MSRB2, AP001931.2, SPRING1, PFN2, SRCAP, PWWP2A, RAP2C, CDRT4, TMEM161B, RANBP6, RTF1, RRM2B, AL365205.1, ATXN2L, TCAF1, GAB1, MAT2B, ADRB2, AC092329.3,
TRPC1, CDC37L1, RAPGEF2, YWHAE, ZFX, BFAR, RUFY3, FNBP1L, SENP5, FGFR1OP2, LANCL1, MARK1, TMEM170B, FAT1, CARMIL1, DGCR2, SIK1, DNAL1, ACSL4, SLC19A2, MRAS, TET2, MEX3C, PYGO1, SMAD4,
CLDN1, TRAPPC4, LARP4, CKAP2, CLIC5, HIPK1, LSM11, ELAVL2, TPRG1L, KCNE4, NR1D2, EPAS1, SLC39A10, UBTD2, FBXO45, PI4K2B, SMG1, SGTA, ATG2B, ERRFI1, ARHGAP12, EIF1AX, FAM3C, TNS1, IGFBP1,
TMEM50B, EZR, DDIT4, EHD1, C5orf24, COL1A2, CYP2U1, DDX47, FBXO10, PAK2, TSLIG3B, IGF1R, EPS15, PPP1R15B, STXBP1, WDR37, CDC42, PSMD7, PLEKHA3, ZNF724, MTAP, SLC6A1, PAN3, SPOCK2, ADNP2,
TNRC6B, EPHB2, BTG1, PJA2, G3BP2, DSTYK, OXNAD1, BSDC1, PIK3C2A, CDC50A, ARPC2, FBXL19, MESD, MRPL19, MRPS25, STX3, CWC25, TICAM2, BICRAL, PHTF2, GDE1, CREBZF, CCPG1, C8orf33, TSPAN9,
SERBP1, RUBCN, SHCBP1, C5orf22, GALNT1, UCK2, PNRC2, SREK1, GCLC, GNA13, JOSD1, PPP4R1, RNF213, FAM8A1, PRKAA2, AC106886.5, TMED7-TICAM2, ESR1, SEM1, NUP62, NIPAL3, FIGN, CDK12, ZNF502, CHSY1,
KPNA1, COL4A1, DHCR24, TNFRSF11B, TVP23C-CDRT4, CAMSAP1, PHAF1, CD47, GRPEL2, ERO1B, TASOR, EP400, GAN, BYSL, SATB1, HELLS, TBC1D20, TMEM106B, FBXW2, B3GALNT1, NACC2, TMEM68, CDH13, IRF2BP2, HOXA5,
RNF141, SAMD8, MMP16, SYT4, DST, PRLR, ANKRD10, KATNBL1, AC093884.1, GCNT3, UBE4A, SWAP70, SLC25A36, ZFHX3, DCP2, DUSP3, DNAJA2, MTMR4, EID1, PDE12, ADM, ARL4A, MED13, SKI, USP33,
QKI, STX6, CDR2L, GPAM, SNN, BEND7, CDC14A, NLK, MICAL3, PCGF3, AKAP11, FCF1, EFTUD2, BMAL2, DTD2, BCL11A, SUSD6, RAB10, SCYL2, TRAPPC2B, ELL2, UTRN, TBL2, PACC1, TMC5,
ARHGAP31, MIB1, GNPNAT1, TCF7L2, CARNMT1, SMNDC1, KCNB1, PNO1, NSD2, GIMAP8, POFUT1, GOSR2, MCC, SERP1, PEDS1, MYLIP, PRR5L, SYNGR2, TXNRD1, RASSF3, GMDS, SSX2IP, AVL9, TNFRSF10D, EMC10,
GPR137B, SOCS5, ITPRID2, PTPN13, STAU2, PIGU, HAS2, PTGES, TMEM245, PSD3, TNKS2, PIM1, KPNA3, DYNC1I1, G6PD, C2CD2L, YOD1, MRPL42, COL4A2, CDH2, TCF12, RB1, ATP11C, ZNF638, EPM2AIP1,
TSC1, VCPIP1, EFCAB14, PLPPR4, FEM1C, C3orf52, MEX3A, SGCB, ITGA11, MYO9A, TMED7, NIN, SIM1, SOCS2, KPNA6, TPP1, MAML1, PYGL, PDCD10, MTMR1, CHD5, CDC23, MAZ, PPIL3, TIMCC,
DNAJB5, BOD1, PEX13, YWHAB, RBM24, NRARP, ADAM17, ACVR2B, NEDD4L, HHEX, STAT1, BCL7B, PIM3, PAX6, RCOR1, ARID1A, SRP19, ECPAS, RASEF, ITGA3, CSRNP2, DCAF16, WDR43, KCTD12, PCNP,
SMIM43, CHD2, SETD7, FN1, NRAS, STYX, SZRD1, HDAC4, MTPN, RCN2, FRAT2, TNKS, HECTD1, LAMB3, PTEN, GPX8, DCAF10, PLPP6, TRIM14, AKIRIN1, CHFR, PMAIP1, KLHL3, PLOD1, SLC5A3,
GBP3, CPEB3, UBE4B, MAT2A, PIKFYVE, NEMP1, IGF1, ATRX, ZNF512B, LOXL2, JUN, SH3BP4, USP48, PHLDA1, P2RY1, ADIPOR1, TAOK1, TMEM50A, RAD18, GRB10, ZEB2, NOB1, IAH1, EHD3, PHF6,
USP37, UBN2, ENC1, ANKRD17, CFL2, CCNL2, SOAT1, DPYSL2, DRAM1, RAD23B, TM4SF18, GATA4, MCL1, ZBTB41, AP001273.2, OTUD7B, SUPT16H, HOXD1, POLE3, AKAP13, CD59, ANKRD13C, CPLX2, EPC1, DDX6,
NCLN, TUG1, ITPR1, HSPA8, TMEM237, RMDN3, ALS2, ZNF652, RNASEH2C, XPO4, HS2ST1, MDM2, AP2B1, ZNF618, FRMD4B, BLOC1S2, NDFIP2, FBXW7, CEP55, ADCY6, PCDH18, PIK3AP1, HMG20A, ZNF426, PPP1R12A,
ZNF37A, FRS2, RAC1, ENDOD1, CAPRIN1, AHNAK, CDC42SE2, TRPS1, ZFP14, GRIN2A, C1orf115, COA7, NAT9, BRF1, CPEB2, SIRPA, ADGRL1, BPNT2, LPAR3, ZNHIT6, ZNFX1, CCNJ, SMARCA5, FBXL3, DHFR,
PMP2, PINX1, MAD2L1, FMNL2, NHSL1, SDE2, IBTK, KLHL42, SFPQ, LMO4, PPP2R5C, TMEM184B, SELENOF, EID2, CYB5B, STX11, HNRNPA2B1, KLF5, TXLNG, CLCN3, MINDY2, MCFD2, DENND5B, C2CD5, UBR4,
GOLGB1, PGM2L1, HS3ST3B1, SRPK1, SLC4A7, THAP5, ZMPSTE24, ANGEL1, TRIB1, EIF4G2, TACC2, ITGA5, CELSR1, GLS, CMIP, MYPOP, KAZN, PTP4A1, CORO1C, EDEM1, BIRC6, TRAF3, ITSN2, TAF2, CDC42EP3,
PRKACB, PTBP3, FBLN2, ZNF44, MATR3, HECTD4, PISD, ZBTB10, SLC1A1, GNB1, GTF2A1, PDHX, IRS2, ADAM19, ERGIC1, EPHA2, KHNYN, THUMPD3, TMEM164, PPP3CB, CNOT12, GET1, RPRD1A, SARNP, ERCC6,
TP53INP1, MTR, ETF1, CTH, PIK3R3, RNGTT, WDCP, PDE7A, TAF13, ABLIM3, TXNDC12, OGT, CYFIP1, NDST1, NAA15, MTDH, CKAP4, MGA, PPP2R5A, ROCK1, HGF, DEPDC1B, LNPEP, HTR2A, EPSTI1,
LAMTOR3, CDKN1C, ARPP21, CRAMP1, PAPOLA, AC005192.1, PROX1, ABAT, DCUN1D4, PAFAH1B1, BMP2K, TANK, CHD6, ABHD2, EIF3A, AL358113.1, FKTN, KMT2D, ADAM10, PLAG1, USB1, ACSL1, AL445685.3, PTDSS1, CDC27,
SELENOP, GCC2, CLTC, LRCH1, ZFC3H1, NAMPT, MAN2A1, VDAC1, SLC2A3, CASZ1, GLUL, RUFY2, HTD2, FADS2, MAGOHB, RIDA, STARD4, NRP2, HELZ, GLCE, NACC1, RHOU, FASTK, EEF2K, SEC22C,
TLK2, GK5, UFM1, ARL6IP1, AK3, PREPL, B4GALT1, SH3RF1, COA1, TRIM33, RBPJ, NLGN2, GTF3C2, ETNK1, TMEM263, S100PBP, MMS22L, ZFP36L2, ANK2, UBALD2, TET1, AL031708.1, PLOD2, IRF4, GFOD1,
ORC6, LIN28B, ABL2, C6orf120, CACNA2D1, CTDSP2, PPFIBP1, OCIAD1, SRGAP1, MOSPD2, PAQR8, DNAJB6, RETREG2, ARHGAP29, SALL1, NEMF, H3-3B, ZDHHC20, CYSTM1, CHERP, ZNF254, LMBR1, BRWD1, CFD, DFFA,
RALGDS, CEMIP2, BID, FAM199X, UBE2G1, EIF2AK2, MIGA1, CYRIB, GSE1, HMGA1, EIF5, UBE2H, API5, RIOK3, MXRA7, RIMOC1, KLHL2, ZNF317, DCAF7, PINK1, CLASP2, TTN, CEBPG, GFM1, UBE2D1,
ETS1, AL136295.1, BRCA1, TAB3, CTSZ, MFAP3, WDR26, SRD5A1, TMEM254, STK39, VCP, PPP6C, TOMM20, WAPL, VASH1, WDFY3, RAB5A, YME1L1, NCR3LG1, ZNF136, GPR161, ZBTB38, PDIK1L, MREG, SH3PXD2B,
VLDLR, TUB, PRKAG1, ARL1, SMAD5, NUDT19, URM1, SLC23A2, SLC39A14, ZNF106, COL12A1, SH3D19, TXNL1, KDM6A, COX7A2L, GPM6B, MOB1A, SLC38A1, SIRAL2, CALD1, GRK3, BEND4, PPIF, NF1, IDI1,
FGF2, UQCRB, KCNK1, EDEM3, POM121, TOMM6, HTATIP2, SEMA4D, KLHL15, RTN1, LEMD2, COXFA4, FAM53C, ACBD5, SLC30A4, SUZ12, SOX4, MYO9B, EDRF1, ACTB, FERMT2, GINM1, SFT2D3, HECTD3, SCAMP3,
CDC6, LEPROTL1, ZNF410, SLC44A1, AC005520.1, SLC16A6, PDLIM5, RAB21, DLG5, HECA, TMEM87B, SH3PXD2A, SLC7A11, GFPT1, MPEG1, GMFB, NDUFB5, NAPB, KITLG, TMEM9, SLC7A6, CLDND1, MAP3K20, SBNO1, SLC71A1,
SPTLC2, FAM107B, ZNF592, ZMYM4, DNM1, HMGN1, IPO7, NEK6, NTN4, PTPN11, SEPTIN10, GDAP1, AL136295.4, OAZ1, RAP1B, MTMR12, COL4A5, ZFP91, PATJ, NUDT16, OSBPL8, ZNF680, CCN2, MYT1L, SLC22A23,
MED29, SLC6A6, SKAP2, SLC35B4, APOLD1, S1PR2, AL353671.1, ANKRD50, KCMF1, WNK1, NT5E, RHOB, ZNF805, LNX2, MIER3, TMEM135, RABGAP1, SMARCAD1, FZD6, GPD2, ATP6V1A, FOSL2, KLHL5, PPP3R1, CD200,
AC132217.2, APP, CAP1, DNAAF10, KLHL28, NABP1, ZNF516, PLCB1, EIF2S1, RANBP9, TMEM192, MSMO1, MED6, RPS6KA6, CCDC6, ASAP1, RPP14, ATG16L1, ZNF91, ZDHHC18, EIF1B, DENND1B, TBCC, MNX1, TLK1,
MET, AC005702.1, DDX19A, ZBTB24, SLC2A14, TAX1BP1, GPALPP1, FNIP2, TRAPPC2, THRB, ADGRF5, PIP4P2, RNF138, RBM12, CAAP1, SEL1L, MFHAS1, TGIF2-RAB5IF, SNX5, EAF1, UBR7, UTP25, PTP4A2, YPEL5, SPCS3,
RC3H2, DERL2, BTBD7, NUFIP2, MKNK2, ANKRD52, BCAT1, ACADM, DDHD2, KIAA0408, COX5A, WNT5A, HNRNPA0, GAPVD1, OTUD1, ACP1, SLBP, OSGIN2, RAB31, ARF6, SPATS2, RNF19A, KLF11, MTARC1, CDKN3,
DPP8, VHL, ZBTB18, REEP4, NFIB, COA6, TRIM37, SH3GLB1, ATP9A, ARHGAP17, NFYB, SSH2, SFXN1, ZNF200, SPTBN1, VGLL4, ID3, ANKRD11, RFK, ZNF521, MACF1, CHIC1, DDX55, SBDS, CCSER2,
UBR3, PRKCSH, SCML2, KLF4, RESF1, SPATA2, CERS6, BLTP3A, BZW1, ZMAT3, RCN1, PSPC1, SEC24B, CDIPT, CHST2, CA2, MKRN3, BEX3, DAG1, CDH11, C9orf40, ARPC3, STMN1, RO60, WWC2,
EYA3, TMED10, TSPAN5, WWTR1, HECTD2, DIMT1, SFT2D1, PPP2R1B, DCBLD2, PDE4B, ARHGAP21, GOLGA3, NID1, HMGA2, GABRB3, CRY2, JARID2, RICTOR, ZBTB33, KIFBP, LOX, CACNB4, NAB1, COL19A1, TOB1,
IQGAP1, TBCCD1, TPD52L1, TOB2, UBXN7, MKLN1, SLC12A2, KPNA2, TNFRSF21, ADARB1, FEM1B, CEP97, CEP85L, ZFYVE16, KIF5C, RPGR, SLTM, SLC7A5, FUBP1, ZYG11A, INTS6L, FBXO28, YTHDF2, LYRM2, DCAF8,
CTDSPL, ATP1A2, HERPUD2, TNPO1, CD2AP, PDXK, CASTOR2, BAG4, HDDC3, CLNS1A, GRK2

microRNA: hsa-miR-26a-5p
